Gene set: ETODOLAC
Species: Homo sapiens
Database: Harmonizome dataset DGIdb Drug Targets 2026
Description: A monocarboxylic acid that is acetic acid in which one of the methyl hydrogens is substituted by a 1,8-diethyl-1,3,4,9-tetrahydropyrano[3,4-b]indol-1-yl moiety. A preferential inhibitor of cyclo-oxygenase 2 and non-steroidal anti-inflammatory, it is used for the treatment of rheumatoid arthritis and osteoarthritis, and for the alleviation of postoperative pain. Administered as the racemate, only the (S)-enantiomer is active. (Chemical Entities of Biological Interest Ontology, CHEBI_4909)
Link: https://dgidb.org/results?searchType=drug&searchTerms=ETODOLAC
Set type: drug
Association: protein-drug associations by data aggregation and curation
Measurement: association by data aggregation

Genes (5):
- PTGS2 (prostaglandin-endoperoxide synthase 2)
- PTGS1 (prostaglandin-endoperoxide synthase 1)
- PTGER2 (prostaglandin E receptor 2)
- RXRA (retinoid X receptor alpha)
- NFE2L2 (NFE2 like bZIP transcription factor 2)
